Structure: atrioventricular endocardial cushion
Species: Mus musculus
Database: Alliance of Genome Resources curated wild-type expression
Identifier: EMAPA:17618
Parent terms: is a endocardial cushion; part of atrioventricular canal
Child terms with annotated genes: superior atrioventricular endocardial cushion (3); inferior atrioventricular endocardial cushion (4)
Aspect: anatomical structure

Genes expressed here (118):
- Stab1 (stabilin 1): (TS22, RNA in situ) PMID:15907457
- Adam19 (ADAM metallopeptidase domain 19): (TS19, immunohistochemistry) PMID:14975714; (TS20, immunohistochemistry) PMID:14975714; 1 more
- Lmo2 (LIM domain only 2): (TS17, RNA in situ) PMID:35364055
- Notch2 (notch 2): (TS22, immunohistochemistry) PMID:18330927
- Col1a1 (collagen, type I, alpha 1): (TS20, immunohistochemistry) PMID:37702066; (TS20, RNA in situ) PMID:8785585; 2 more
- Myc (Myc proto-oncogene, bHLH transcription factor): (TS20, RNA in situ) PMID:8287798
- Bmp2 (bone morphogenetic protein 2): (TS20, RNA in situ) PMID:23351706; (TS17, RNA in situ) PMID:19084512
- Casp3 (caspase 3): (TS20, immunohistochemistry) PMID:23351706; (TS17, immunohistochemistry) PMID:32655758
- Tbx5 (T-box 5): (TS19, immunohistochemistry) PMID:28164238
- Fbn2 (fibrillin 2): (TS17, RNA in situ) PMID:7744963
- Tubg2 (tubulin, gamma 2): (TS20, immunohistochemistry) PMID:23351706; (TS20, immunohistochemistry) PMID:19251731
- Bmp4 (bone morphogenetic protein 4): (TS20, RNA in situ) PMID:23351706; (TS17, RNA in situ) PMID:19084512
- Tubg1 (tubulin, gamma 1): (TS20, immunohistochemistry) PMID:19251731; (TS20, immunohistochemistry) PMID:23351706
- Has2 (hyaluronan synthase 2): (TS20, RNA in situ) PMID:16458617
- Pdlim7 (PDZ and LIM domain 7): (TS19, immunohistochemistry) PMID:24278323
- Pecam1 (platelet/endothelial cell adhesion molecule 1): (TS20, immunohistochemistry) PMID:14975714; (TS17, immunohistochemistry) PMID:37042466; 2 more
- H19 (H19, imprinted maternally expressed transcript): (TS20, RNA in situ) PMID:31678627
- Htr2a (5-hydroxytryptamine (serotonin) receptor 2A): (TS17, immunohistochemistry) PMID:10978843; (TS19, immunohistochemistry) PMID:10978843
- Mcu (mitochondrial calcium uniporter): (TS19, immunohistochemistry) PMID:39121218
- Katnb1 (katanin p80 (WD40-containing) subunit B 1): (TS19, knock-in reporter) PMID:28791777
- Htra1 (HtrA serine peptidase 1): (TS19, immunohistochemistry) PMID:14973287; (TS20, RNA in situ) PMID:14973287
- Fzd2 (frizzled class receptor 2): (TS20, RNA in situ) PMID:19961844
- Sgk3 (serum/glucocorticoid regulated kinase 3): (TS17, RNA in situ) PMID:35364055
- Fn1 (fibronectin 1): (TS17, immunohistochemistry) PMID:14975714; (TS20, immunohistochemistry) PMID:21668976; 1 more
- Fbn1 (fibrillin 1): (TS17, RNA in situ) PMID:7744963
- Ugdh (UDP-glucose dehydrogenase): (TS19, RNA in situ) PMID:22815472; (TS20, RNA in situ) PMID:22815472
- Erg (ETS transcription factor): (TS20, immunohistochemistry) PMID:35904801
- Lmna (lamin A): (TS23, RNA in situ) PMID:21267068
- Wnt4 (WNT family member 4): (TS17, RNA in situ) PMID:35364055
- Sfrp2 (secreted frizzled-related protein 2): (TS20, RNA in situ) PMID:9853965
- Gja4 (gap junction protein, alpha 4): (TS23, immunohistochemistry) PMID:10842360; (TS21, immunohistochemistry) PMID:10842360; 3 more
- Atp2a2 (ATPase, Ca++ transporting, cardiac muscle, slow twitch 2): (TS21, immunohistochemistry) PMID:12629673
- Cdkn1b (cyclin dependent kinase inhibitor 1B): (TS21, immunohistochemistry) PMID:27580238
- Id3 (inhibitor of DNA binding 3): (TS19, RNA in situ) PMID:8922523
- Tgfb1 (transforming growth factor, beta 1): (TS19, RT-PCR) PMID:19084512; (TS16, immunohistochemistry) PMID:9008713
- Sox4 (SRY (sex determining region Y)-box 4): (TS21, RNA in situ) PMID:8614465; (TS20, RNA in situ) PMID:17046737
- Smad6 (SMAD family member 6): (TS20, RNA in situ) PMID:11231077; (TS22, RNA in situ) PMID:11231077
- Evc2 (EvC ciliary complex subunit 2): (TS21, immunohistochemistry) PMID:19251731; (TS21, RNA in situ) PMID:19251731; 1 more
- Twist1 (twist basic helix-loop-helix transcription factor 1): (TS20, RNA in situ) PMID:8573722; (TS22, RNA in situ) PMID:8573722
- Tbx2 (T-box 2): (TS20, RNA in situ) PMID:15042700; (TS20, immunohistochemistry) PMID:15042700
- Evc (EvC ciliary complex subunit 1): (TS20, immunohistochemistry) PMID:19251731; (TS21, immunohistochemistry) PMID:19251731; 1 more
- Vcan (versican): (TS21, RNA in situ) PMID:9734475; (TS20, RNA in situ) PMID:9734475; 8 more
- Inhba (inhibin beta-A): (TS18, RNA in situ) PMID:9707328; (TS17, RNA in situ) PMID:9707328; 1 more
- Meox1 (mesenchyme homeobox 1): (TS23, RNA in situ) PMID:21267068; (TS20, RNA in situ) PMID:1363541
- Erbb4 (erb-b2 receptor tyrosine kinase 4): (TS23, RNA in situ) PMID:9342050; (TS26, RNA in situ) PMID:9342050
- Msx2 (msh homeobox 2): (TS19, RNA in situ) PMID:20225205; (TS17, RNA in situ) PMID:20225205
- Efna1 (ephrin A1): (TS20, RNA in situ) PMID:17046737
- Ptprc (protein tyrosine phosphatase receptor type C): (TS18, immunohistochemistry) PMID:22753134
- Enc1 (ectodermal-neural cortex 1): (TS17, RNA in situ) PMID:35364055
- Pdgfra (platelet derived growth factor receptor, alpha polypeptide): (TS22, RNA in situ) PMID:7502236
- Smad7 (SMAD family member 7): (TS20, RNA in situ) PMID:11231077
- Snai1 (snail family zinc finger 1): (TS20, immunohistochemistry) PMID:32655758
- Lox (lysyl oxidase): (TS21, RNA in situ) PMID:12524683
- Prrx1 (paired related homeobox 1): (TS20, RNA in situ) PMID:7577675
- Fxn (frataxin): (TS24, RNA in situ) PMID:9331900
- Epha3 (Eph receptor A3): (TS17, RNA in situ) PMID:17046737; (TS20, RNA in situ) PMID:17046737
- Ccn1 (cellular communication network factor 1): (TS17, RNA in situ) PMID:35364055
- Vasn (vasorin): (TS20, knock-in reporter) PMID:22426063
- Pkd2 (polycystin 2, transient receptor potential cation channel): (TS20, RNA in situ) PMID:10781953
- Fbln1 (fibulin 1): (TS17, immunohistochemistry) PMID:18538758; (TS20, immunohistochemistry) PMID:16691565
- Ltbp1 (latent transforming growth factor beta binding protein 1): (TS17, immunohistochemistry) PMID:9008713; (TS17, immunohistochemistry) PMID:14975714; 4 more
- Ca2 (carbonic anhydrase 2): (TS20, immunohistochemistry) PMID:9084825; (TS21, immunohistochemistry) PMID:9084825
- Foxc1 (forkhead box C1): (TS21, RNA in situ) PMID:10474162
- Postn (periostin, osteoblast specific factor): (TS20, RNA in situ) PMID:11335131; (TS20, RNA in situ) PMID:15907457; 4 more
- Mki67 (antigen identified by monoclonal antibody Ki 67): (TS17, immunohistochemistry) PMID:32655758
- Tbx20 (T-box 20): (TS15, RNA in situ) PMID:14550786
- Arl13b (ADP-ribosylation factor-like 13B): (TS20, immunohistochemistry) PMID:23351706
- Lef1 (lymphoid enhancer binding factor 1): (TS20, RNA in situ) PMID:19961844
- Itga4 (integrin alpha 4): (TS19, immunohistochemistry) PMID:14975714; (TS21, immunohistochemistry) PMID:7526952
- Erbb3 (erb-b2 receptor tyrosine kinase 3): (TS23, RNA in situ) PMID:9342050; (TS20, RNA in situ) PMID:9342050; 1 more
- Shc4 (SHC (Src homology 2 domain containing) family, member 4): (TS20, immunohistochemistry) PMID:21117147
- Lum (lumican): (TS17, immunohistochemistry) PMID:24272803
- Notch1 (notch 1): (TS17, RNA in situ) PMID:19084512; (TS17, immunohistochemistry) PMID:17685488
- Dchs1 (dachsous cadherin related 1): (TS21, knock-in reporter) PMID:40497950; (TS19, knock-in reporter) PMID:40497950
- Epor (erythropoietin receptor): (TS20, RNA in situ) PMID:10409505
- Flna (filamin, alpha): (TS15, immunohistochemistry) PMID:20549728
- Col6a1 (collagen, type VI, alpha 1): (TS15, immunohistochemistry) PMID:9520112; (TS19, RNA in situ) PMID:9520112; 1 more
- Nfatc1 (nuclear factor of activated T cells, cytoplasmic, calcineurin dependent 1): (TS19, immunohistochemistry) PMID:18418887; (TS20, RNA in situ) PMID:17046737; 1 more
- Tgfb3 (transforming growth factor, beta 3): (TS20, RNA in situ) PMID:12815630; (TS20, immunohistochemistry) PMID:1955457
- Gata6 (GATA binding protein 6): (TS18, RNA in situ) PMID:10608869; (TS19, RNA in situ) PMID:19084512
- Klf13 (Kruppel-like transcription factor 13): (TS19, immunohistochemistry) PMID:28164238
- Id2 (inhibitor of DNA binding 2): (TS19, RNA in situ) PMID:8922523
- Vcam1 (vascular cell adhesion molecule 1): (TS21, immunohistochemistry) PMID:7526952
- Kcne1 (potassium voltage-gated channel, Isk-related subfamily, member 1): (TS20, knock-in reporter) PMID:12741710
- Gal (galanin and GMAP prepropeptide): (TS21, immunohistochemistry) PMID:19263439
- Msx1 (msh homeobox 1): (TS17, RNA in situ) PMID:20225205; (TS19, RNA in situ) PMID:20225205
- Col6a3 (collagen, type VI, alpha 3): (TS15, immunohistochemistry) PMID:9520112; (TS21, RNA in situ) PMID:9520112; 1 more
- Myl7 (myosin, light polypeptide 7, regulatory): (TS20, immunohistochemistry) PMID:18265012
- Coro1b (coronin, actin binding protein 1B): (TS19, immunohistochemistry) PMID:23562652; (TS20, immunohistochemistry) PMID:23562652
- Ift88 (intraflagellar transport 88): (TS20, immunohistochemistry) PMID:25807483
- Plxna1 (plexin A1): (TS17, RNA in situ) PMID:14977921
- Kdr (kinase insert domain protein receptor): (TS17, RNA in situ) PMID:20816797; (TS15, immunohistochemistry) PMID:20816797; 2 more
- Snai2 (snail family zinc finger 2): (TS17, immunohistochemistry) PMID:37042466; (TS17, immunohistochemistry) PMID:37702066; 3 more
- Col6a2 (collagen, type VI, alpha 2): (TS15, immunohistochemistry) PMID:9520112; (TS21, RNA in situ) PMID:9520112; 1 more
- Id1 (inhibitor of DNA binding 1, HLH protein): (TS19, RNA in situ) PMID:8922523
- Tgfbi (transforming growth factor, beta induced): (TS20, RNA in situ) PMID:15907457
- Tgfb2 (transforming growth factor, beta 2): (TS20, RNA in situ) PMID:7687212
- Map3k3 (mitogen-activated protein kinase kinase kinase 3): (TS20, immunohistochemistry) PMID:19008476; (TS17, immunohistochemistry) PMID:19008476; 2 more
- Hbegf (heparin-binding EGF-like growth factor): (TS20, knock-in reporter) PMID:20530548
- Acta2 (actin alpha 2, smooth muscle, aorta): (TS21, immunohistochemistry) PMID:12629673; (TS20, immunohistochemistry) PMID:19961844
- Gjc1 (gap junction protein, gamma 1): (TS16, RNA in situ) PMID:10381888
- Sox9 (SRY (sex determining region Y)-box 9): (TS17, RNA in situ) PMID:35364055; (TS20, immunohistochemistry) PMID:35904801; 1 more
- Hand2 (heart and neural crest derivatives expressed 2): (TS17, RNA in situ) PMID:15172687
- Fgfrl1 (fibroblast growth factor receptor-like 1): (TS17, RNA in situ) PMID:19383940
- Flt1 (FMS-like tyrosine kinase 1): (TS17, RNA in situ) PMID:20816797; (TS15, RNA in situ) PMID:20816797
- Hspg2 (perlecan (heparan sulfate proteoglycan 2)): (TS17, immunohistochemistry) PMID:12142349
- Gata4 (GATA binding protein 4): (TS19, RNA in situ) PMID:19084512
- Cyp26b1 (cytochrome P450, family 26, subfamily b, polypeptide 1): (TS17, RNA in situ) PMID:35364055; (TS15, RNA in situ) PMID:35364055
- Htr2b (5-hydroxytryptamine (serotonin) receptor 2B): (TS17, immunohistochemistry) PMID:10978843; (TS19, immunohistochemistry) PMID:10978843
- Fzd10 (frizzled class receptor 10): (TS17, RNA in situ) PMID:35364055
- Hey2 (hairy/enhancer-of-split related with YRPW motif 2): (TS20, immunohistochemistry) PMID:37042466; (TS19, immunohistochemistry) PMID:37042466; 1 more
- Wnt2 (WNT family member 2): (TS20, RNA in situ) PMID:19961844
- Fmod (fibromodulin): (TS17, immunohistochemistry) PMID:24272803
- Col1a2 (collagen, type I, alpha 2): (TS19, immunohistochemistry) PMID:37702066; (TS17, immunohistochemistry) PMID:37702066; 2 more
- Ca3 (carbonic anhydrase 3): (TS17, RNA in situ) PMID:35364055
- Bmp1 (bone morphogenetic protein 1): (TS20, RNA in situ) PMID:10331975
- Hapln1 (hyaluronan and proteoglycan link protein 1): (TS15, immunohistochemistry) PMID:17822691; (TS17, immunohistochemistry) PMID:17822691
- Pkd1 (polycystin 1, transient receptor potential channel interacting): (TS20, RNA in situ) PMID:10781953
